# CUTIS LAXA

Organism: Homo sapiens
Source: Enrichr library ClinVar 2025
Set type: genes associated with a disease
Resource: https://www.ncbi.nlm.nih.gov/clinvar/

Genes (13):
ABCC6, ALDH18A1, ATP6V0A2, ATP6V1E1, ATP7A, EFEMP1, EFEMP2, ERLN, FBLN5, LTBP1, LTBP4, PGK1, PYCR1
